Organism: Homo sapiens
Source: Enrichr library Rummagene signatures
Set type: gene sets mined from supplementary tables of open-access papers
Resource: https://rummagene.com/

Labelled up (309):
HEMGN, ZBTB7A, DDX52, SOD1, EIF4G2, TOLLIP, MINPP1, HMBS, NPM1, IDH3B, SNX9, TXN, KIF2C, SELENBP1, PSMB4, MCM4, EEF1D, BCAP29, NPRL3, SCARB1, MPZL1, SPCS1, BCL2L1, CCT5, PAICS,
MOGS, TRAP1, POLE3, CBX1, TSEN34, PRPF38A, PPP1R14B, FAH, ACLY, GOLGA5, ACAA1, GPS1, TPM1, MCAM, CWC22, EDC3, PA2G4, EIF2B3, CCDC9, EXOSC2, MT-ATP6, MRPS2, AKT2, TLE3, MIF,
AKR1C1, XRCC5, RPP30, CAV2, SPDL1, TCP1, KNOP1, SLC25A17, GOLGA7, MMAB, TRAF2, RPS15, PLCD1, MRPL1, RAB27A, RFC5, RCSD1, CCNB1, NAP1L1, RDH11, PDHA1, FDFT1, ADAM10, RTF1, PSMG1,
BUD23, RBM14-RBM4, IPO9, ALYREF, NME1, TM9SF3, ALDH1A2, ELOVL1, ISYNA1, CAVIN2, RARS1, NDUFB6, H1-4, PSMD2, GIPC1, HGH1, FN1, CIAO2B, DIMT1, BZW1, RAD50, AKR1C2, HMGCS1, UCHL5, GFUS,
SLC39A7, MCM7, STOM, PREP, CRYAB, CCNA2, H3C14, CISD1, CDCA3, ALDOC, GRSF1, EXTL2, PRIM1, ATAD3A, CCT4, TXNDC17, RPS29, HNRNPCL4, HSPA8, CTCFL, TJP1, PRKAG1, PLSCR1, HSPE1, ERAL1,
TPX2, SACK1H, MRPL2, VTI1B, DLGAP5, HSP90AB3P, POP4, RAB21, FERMT3, GCSH, G6PD, PEBP1, CBFB, TMEM43, NOP16, PTRH2, RBMX, GNL3L, GNL3, PDAP1, NSMCE3, PBK, NHP2, DDX50, FARSA,
PPM1F, PDCD2L, ARRB1, NUP107, XPO5, RPIA, HBZ, LEPROT, NT5DC1, SLC38A5, DCTN3, SH3GLB2, BRIX1, EIF4A1, RFWD3, UAP1, RBM34, MAGEC2, EXOSC7, SAMSN1, NCLN, HNRNPLL, HNRNPDL, IL19, ARFGAP2,
SNRPF, TARBP2, SRP72, HBG2, NDC80, MLEC, DDX1, LCP1, IMPDH2, H1-5, TYMS, TIMM50, CCT2, CAT, SRSF7, PPIA, PPP2R1B, H3C13, AKR1C3, EIF4G1, PCNA, FABP5, ZNF22, RBM10, HSP90AA4P,
UBAC1, TRA2B, PCMT1, MRPL30, LYAR, RBM14, SNCG, AKR1C4, ATAD3C, SNRPA, EBNA1BP2, TRMT10A, YBX3, GEMIN6, PER3, REXO2, LAP3, KNSTRN, NOB1, STX18, COPS2, H3C15, NDUFB3, RPS3, FABP5P3,
HOXB4, TFRC, PTGES3, CCT6A, HNRNPC, SLC6A6, TIMM22, RRM1, CSE1L, NSUN2, POLD3, SLAIN2, HSP90AB1, STK10, UTP3, THUMPD1, ACAT2, PNN, NNT, DDX56, PSMF1, ADSS2, ATAD3B, FDPS, HNRNPCL1,
HBE1, PRMT1, HBG1, TIMM17A, DDX23, ATP1A1, KLF1, EHBP1L1, TUBB1, ATIC, RAB23, NUCKS1, ANXA4, KMT5A, SOAT1, NUP210, MEMO1, WDR77, LDHA, FN3KRP, NDUFA9, TALDO1, DUSP12, NUP35, HMGA1,
WDR12, NDUFB1, NDUFS3, MCM5, MESD, SFXN3, SKA3, HSP90AA1, SORT1, RAN, NMI, PRPF6, GSTO1, IPO7, VARS1, LSR, EBP, GLUL, ATP6V1A, NUP188, EIF2B1, SERPINI1, IDE, HDGFL2, XRCC6,
PIR, CTCF, INTS9, MRPS24, CKB, CDC37, OGFR, HNRNPCL2, RPL23

Gene list: PMC10140000-mmc3.xlsx-Up-Gene Names
Study: PMC10140000
